# ZMAT4

Organism: Homo sapiens
Source: miEAA, miRTarBase mature

microRNAs (39):
hsa-miR-1207-3p, hsa-miR-1296-5p, hsa-miR-133a-3p, hsa-miR-133b, hsa-miR-200a-5p, hsa-miR-200b-5p, hsa-miR-26b-5p, hsa-miR-2909, hsa-miR-302a-5p, hsa-miR-3121-5p, hsa-miR-329-3p, hsa-miR-335-3p, hsa-miR-3606-3p, hsa-miR-362-3p, hsa-miR-383-3p, hsa-miR-3941, hsa-miR-4436b-3p, hsa-miR-4527, hsa-miR-4632-5p, hsa-miR-4761-3p, hsa-miR-4793-5p, hsa-miR-501-5p, hsa-miR-513a-3p, hsa-miR-513c-3p, hsa-miR-5196-3p,
hsa-miR-603, hsa-miR-6131, hsa-miR-6503-5p, hsa-miR-6735-5p, hsa-miR-6753-3p, hsa-miR-6768-5p, hsa-miR-6843-3p, hsa-miR-6848-3p, hsa-miR-6879-5p, hsa-miR-7107-3p, hsa-miR-7843-5p, hsa-miR-7977, hsa-miR-8485, hsa-miR-9-5p
